GO0071372 cellular response to follicle stimulating hormone stimulus
Homo sapiens, miEAA, miRWalk GO mature

microRNAs (31):
hsa-let-7b-5p hsa-let-7f-5p hsa-miR-1-3p hsa-miR-106a-5p hsa-miR-10b-5p hsa-miR-129-5p hsa-miR-1301-3p hsa-miR-144-3p hsa-miR-148b-3p hsa-miR-181a-5p hsa-miR-186-5p hsa-miR-18a-5p hsa-miR-192-5p hsa-miR-19b-3p hsa-miR-200b-3p hsa-miR-23b-3p hsa-miR-24-3p hsa-miR-27b-3p hsa-miR-30a-5p hsa-miR-31-3p hsa-miR-3176 hsa-miR-326 hsa-miR-335-5p hsa-miR-34a-5p hsa-miR-34b-3p
hsa-miR-34c-5p hsa-miR-449a hsa-miR-671-5p hsa-miR-769-3p hsa-miR-92a-3p hsa-miR-96-5p
